steroid binding
Homo sapiens, Harmonizome dataset GO Molecular Function Annotations 2015

Interacting selectively and non-covalently with a steroid, any of a large group of substances that have in common a ring system based on 1,2-cyclopentanoperhydrophenanthrene. (Gene Ontology, GO_0005496)

Link: http://amigo.geneontology.org/amigo/term/GO:0005496
Set type: molecular function

Genes (83):
- ABCA1 (ATP binding cassette subfamily A member 1)
- ABCG1 (ATP binding cassette subfamily G member 1)
- AKR1C1 (aldo-keto reductase family 1 member C1)
- AKR1C2 (aldo-keto reductase family 1 member C2)
- AKR1D1 (aldo-keto reductase family 1 member D1)
- ALDH1A1 (aldehyde dehydrogenase 1 family member A1)
- ANXA6 (annexin A6)
- APOA1 (apolipoprotein A1)
- APOA2 (apolipoprotein A2)
- APOA5 (apolipoprotein A5)
- APOC3 (apolipoprotein C3)
- APOD (apolipoprotein D)
- APOE (apolipoprotein E)
- APOF (apolipoprotein F)
- AR (androgen receptor)
- ATP1A1 (ATPase Na+/K+ transporting subunit alpha 1)
- ATP1A2 (ATPase Na+/K+ transporting subunit alpha 2)
- ATP1A3 (ATPase Na+/K+ transporting subunit alpha 3)
- CALB1 (calbindin 1)
- CAV1 (caveolin 1)
- CETP (cholesteryl ester transfer protein)
- CRP (C-reactive protein)
- CYP11A1 (cytochrome P450 family 11 subfamily A member 1)
- CYP21A2 (cytochrome P450 family 21 subfamily A member 2)
- CYP3A4 (cytochrome P450 family 3 subfamily A member 4)
- ESR1 (estrogen receptor 1)
- ESR2 (estrogen receptor 2)
- ESRRA (estrogen related receptor alpha)
- ESRRB (estrogen related receptor beta)
- ESRRG (estrogen related receptor gamma)
- FABP1 (fatty acid binding protein 1)
- GC (GC vitamin D binding protein)
- GPER1 (G protein-coupled estrogen receptor 1)
- GPR183 (G protein-coupled receptor 183)
- HSD11B2 (hydroxysteroid 11-beta dehydrogenase 2)
- IRX5 (iroquois homeobox 5)
- KL (klotho)
- NPC1 (NPC intracellular cholesterol transporter 1)
- NPC2 (NPC intracellular cholesterol transporter 2)
- NR1H3 (nuclear receptor subfamily 1 group H member 3)
- NR1H4 (nuclear receptor subfamily 1 group H member 4)
- NR3C1 (nuclear receptor subfamily 3 group C member 1)
- NR3C2 (nuclear receptor subfamily 3 group C member 2)
- OSBP (oxysterol binding protein)
- OSBP2 (oxysterol binding protein 2)
- OSBPL10 (oxysterol binding protein like 10)
- OSBPL2 (oxysterol binding protein like 2)
- OSBPL3 (oxysterol binding protein like 3)
- OSBPL5 (oxysterol binding protein like 5)
- OSBPL7 (oxysterol binding protein like 7)
- OSBPL8 (oxysterol binding protein like 8)
- PAQR5 (progestin and adipoQ receptor family member 5)
- PAQR7 (progestin and adipoQ receptor family member 7)
- PAQR8 (progestin and adipoQ receptor family member 8)
- PDIA2 (protein disulfide isomerase family A member 2)
- PGR (progesterone receptor)
- PGRMC1 (progesterone receptor membrane component 1)
- PGRMC2 (progesterone receptor membrane component 2)
- PLA2G1B (phospholipase A2 group IB)
- PMP2 (peripheral myelin protein 2)
- PROM2 (prominin 2)
- PTCH1 (patched 1)
- PYGL (glycogen phosphorylase L)
- RORA (RAR related orphan receptor A)
- RORC (RAR related orphan receptor C)
- S100G (S100 calcium binding protein G)
- SCAP (SREBF chaperone)
- SCP2 (sterol carrier protein 2)
- SERPINA6 (serpin family A member 6)
- SHBG (sex hormone binding globulin)
- SLC22A2 (solute carrier family 22 member 2)
- SOAT1 (sterol O-acyltransferase 1)
- SOAT2 (sterol O-acyltransferase 2)
- STAR (steroidogenic acute regulatory protein)
- STARD3 (StAR related lipid transfer domain containing 3)
- STARD5 (StAR related lipid transfer domain containing 5)
- SULT1E1 (sulfotransferase family 1E member 1)
- SYP (synaptophysin)
- TSPO (translocator protein)
- TSPO2 (translocator protein 2)
- UGT1A1 (UDP glucuronosyltransferase family 1 member A1)
- UGT1A8 (UDP glucuronosyltransferase family 1 member A8)
- VDR (vitamin D receptor)
